# abnormal morphology of ulna

Organism: Homo sapiens
Source: Harmonizome dataset HPO Gene-Disease Associations
Set type: phenotype
Association: gene-phenotype associations by mapping disease genes to disease phenotypes
Measurement: association by data aggregation

Genes (23):
- B2M (beta-2-microglobulin)
- BMPR1B (bone morphogenetic protein receptor type 1B)
- CHD7 (chromodomain helicase DNA binding protein 7)
- CHST3 (carbohydrate sulfotransferase 3)
- COL2A1 (collagen type II alpha 1 chain)
- DHODH (dihydroorotate dehydrogenase (quinone))
- DYNC2H1 (dynein cytoplasmic 2 heavy chain 1)
- FGF10 (fibroblast growth factor 10)
- FGFR2 (fibroblast growth factor receptor 2)
- FGFR3 (fibroblast growth factor receptor 3)
- GDF5 (growth differentiation factor 5)
- IHH (Indian hedgehog signaling molecule)
- JAG1 (jagged canonical Notch ligand 1)
- LRP4 (LDL receptor related protein 4)
- PIGT (phosphatidylinositol glycan anchor biosynthesis class T)
- RECQL4 (RecQ like helicase 4)
- RPL26 (ribosomal protein L26)
- SALL4 (spalt like transcription factor 4)
- SCARF2 (scavenger receptor class F member 2)
- SEMA3E (semaphorin 3E)
- SHOX (SHOX homeobox)
- TBX3 (T-box transcription factor 3)
- ZBTB16 (zinc finger and BTB domain containing 16)

Link: http://compbio.charite.de/hpoweb/showterm?id=HP:0040071
